Disease: familial focal epilepsy with variable foci 4
Species: Xenopus tropicalis
Database: Alliance of Genome Resources disease annotations
Description: A familial focal epilepsy with variable foci that is characterized by onset of focal seizures in the first years of life and that has material basis in heterozygous mutation in the SCN3A gene on chromosome 2q24.
Identifier: DOID:0081424
Synonyms: FFEVF4
Parent terms: is a familial focal epilepsy with variable foci
Evidence codes: IEA electronic annotation

Associated genes (3):
- scn1a (sodium channel, voltage gated, type I alpha subunit): implicated via orthology, IEA based on SCN3A (Hsa)
- scn2a (sodium channel, voltage gated, type II alpha subunit): implicated via orthology, IEA based on SCN3A (Hsa)
- scn3a (sodium channel, voltage gated, type III alpha subunit): implicated via orthology, IEA based on SCN3A (Hsa)
